microRNA set: regulation of translational initiation by eIF2 alpha phosphorylation
Species: Mus musculus
Database: miEAA, miRPathDB GO Biological process mature

microRNAs (3):
- mmu-miR-222-3p
- mmu-miR-206-3p
- mmu-miR-1a-3p
